Organism: Rattus norvegicus
Source: Rat Genome Database Pathway Ontology annotations
Evidence codes: IDA direct assay; ISO sequence orthology; ISS sequence or structural similarity; NAS non-traceable author statement; TAS traceable author statement

Genes annotated directly (24):
- Nnmt (nicotinamide N-methyltransferase): ISO PMID:15922112
- As3mt (arsenite methyltransferase): TAS PMID:11790780
- Pnmt (phenylethanolamine-N-methyltransferase): TAS PMID:12438084
- Comt (catechol-O-methyltransferase): TAS PMID:12584150
- Asmt (acetylserotonin O-methyltransferase): NAS PMID:12198599
- Setdb1 (SET domain bifurcated histone lysine methyltransferase 1): ISO PMID:11959841
- Gamt (guanidinoacetate N-methyltransferase): IDA PMID:15533043
- Mthfr (methylenetetrahydrofolate reductase): ISO PMID:20814827
- Icmt (isoprenylcysteine carboxyl methyltransferase): ISS PMID:15625008
- Hnmt (histamine N-methyltransferase): ISS PMID:11566133
- Suv39h2 (SUV39H2 histone lysine methyltransferase): ISO PMID:11094092
- Ahcy (adenosylhomocysteinase): IDA PMID:11741948; ISO PMID:20814827
- Pemt (phosphatidylethanolamine N-methyltransferase): IDA PMID:8344945
- Prmt6 (protein arginine methyltransferase 6): ISO PMID:15866169
- Prmt3 (protein arginine methyltransferase 3): ISS PMID:15866169
- Dnmt1 (DNA methyltransferase 1): TAS PMID:12473678
- Prmt1 (protein arginine methyltransferase 1): ISS PMID:15866169
- Carm1 (coactivator-associated arginine methyltransferase 1): ISO PMID:15866169
- Dot1l (DOT1 like histone lysine methyltransferase): ISO PMID:12628190
- Trdmt1 (tRNA aspartic acid methyltransferase 1): ISO PMID:12794065
- Pcmt1 (protein-L-isoaspartate (D-aspartate) O-methyltransferase 1): IDA PMID:8263531
- Prmt5 (protein arginine methyltransferase 5): ISO PMID:15866169
- Rnmt (RNA (guanine-7-) methyltransferase): ISO PMID:11472630
- Mrm2 (mitochondrial rRNA methyltransferase 2): ISO PMID:11827451

Further genes annotated to more specific terms (11):
Aldh7a1, Bhmt, Cbs, Cdo1, Chdh, Csad, Cth, Mat2a, Mat2b, Mtr, Mtrr

Pathway: homocysteine metabolic pathway
Homocysteine (Hcy) metabolism is at the intersection of two pathways: the remethylation pathway that regenerates methionine and thus the methionine cycle and the transsulfuration pathway that gives rise to cysteine and derivatives. The Hcy pathway also engages choline, folate and vitamin metabolism and links to the metabolism of other amino acids and compounds.
Identifier: PW:0000398
Parent terms: is a metabolic pathway of other amino acids; part of S-adenosylmethionine homeostasis pathway
Child terms with annotated genes: remethylation pathway of homocysteine metabolism - cobalamin dependent (3); transsulfuration pathway of homocysteine metabolism (4); remethylation pathway of homocysteine metabolism - cobalamin independent, betaine dependent (8)
